# pancreas development

Organism: Danio rerio
Source: ZFIN single-gene phenotypes, by affected structure or process
Aspect: biological process

The process whose specific outcome is the progression of the pancreas over time, from its formation to the mature structure. The pancreas is an endoderm derived structure that produces precursors of digestive enzymes and blood glucose regulating hormones.

Genes whose perturbation gives this phenotype (32):
- cyp26a1 (cytochrome P450 family 26 subfamily A member 1): (process quality) cyp26a1<rw716/rw716> ZDB-PUB-090511-7
- dre-mir-731 (microRNA 731): (disrupted) AB + MO1-dre-mir-731 ZDB-PUB-200403-150
- her5 (hairy-related 5): (disrupted) WT + MO1-her5 ZDB-PUB-080414-12; (disrupted) s854Tg + MO1-her5 ZDB-PUB-080414-12
- selenoh (selenoprotein H): (disrupted) AB + MO1-selenoh ZDB-PUB-160903-3; (disrupted) selenoh<hi2737Tg/hi2737Tg> ZDB-PUB-160903-3
- bms1 (BMS1 ribosome biogenesis factor): (disrupted) bms1<sq163/sq163> ZDB-PUB-121010-24
- noto (notochord homeobox): (disrupted) noto<n1/n1>; zf5Tg ZDB-PUB-080421-3
- tbxta (T-box transcription factor Ta): (process quality) AB + MO2-tbxta ZDB-PUB-170629-1
- yap1 (Yes1 associated transcriptional regulator): (disrupted) WT + MO1-yap1 ZDB-PUB-150711-17
- fscn1a (fascin actin-bundling protein 1a): (decreased occurrence) TU + MO1-fscn1a ZDB-PUB-160823-6
- nom1 (nucleolar protein with MIF4G domain 1): (decreased process quality) nom1<zf591/zf591> ZDB-PUB-140627-4; (decreased process quality) TU + MO1-nom1 ZDB-PUB-140627-4
- dhrs9 (dehydrogenase/reductase 9): (disrupted) WT + MO2-dhrs9 ZDB-PUB-050623-9
- med12 (mediator complex subunit 12): (disrupted) med12<s432/s432> ZDB-PUB-080414-12
- tbx16 (T-box transcription factor 16): (decreased occurrence) AB + MO3-tbx16 ZDB-PUB-170629-1; (process quality) AB + MO3-tbx16 ZDB-PUB-170629-1; (decreased process quality) tbx16<b104/b104> (AB) ZDB-PUB-010205-4
- gpc4 (glypican 4): (decreased process quality) gpc4<m818/m818> ZDB-PUB-010205-4
- mgaa (MAX dimerization protein MGA a): (disrupted) s854Tg + MO1-mgaa ZDB-PUB-100105-40
- smo (smoothened, frizzled class receptor): (disrupted) smo<b641/b641> (AB) ZDB-PUB-010905-3; (disrupted) smo<hi1640Tg/hi1640Tg> ZDB-PUB-080421-3; (disrupted) smo<hi1640Tg/hi1640Tg>; zf5Tg ZDB-PUB-080421-3
- dub (duboraya): (disrupted) twu34Tg + MO1-dub ZDB-PUB-061020-8
- cdx4 (caudal type homeobox 4): (disrupted) cdx4<hi2188aTg/+> ZDB-PUB-080226-20; (disrupted) cdx4<hi2188aTg/hi2188aTg> ZDB-PUB-080226-20
- srp54 (signal recognition particle 54): (disrupted) TU + MO2-srp54 ZDB-PUB-171004-3
- apc (APC regulator of WNT signaling pathway): (disrupted) apc<hu745/hu745> ZDB-PUB-080701-3; (disrupted) apc<hu745/+> ZDB-PUB-080701-3
- hnf1ba (HNF1 homeobox Ba): (disrupted) hnf1ba<hi2169Tg/hi2169Tg> ZDB-PUB-080722-19; (disrupted) hnf1ba<s430/s430>; jh1Tg ZDB-PUB-130708-26; (disrupted) hnf1ba<s430/+>; hnf1ba<hi2169Tg/+>; jh1Tg ZDB-PUB-130708-26; 5 more
- akap12b (A-kinase anchoring protein 12b): (disrupted) WIK/AB + MO2-akap12b ZDB-PUB-070629-13
- nr5a2 (nuclear receptor subfamily 5, group A, member 2): (decreased process quality) nr5a2<oz3/oz3> ZDB-PUB-160731-1; (decreased process quality) nr5a2<oz3/+> ZDB-PUB-160731-1
- rpl6 (ribosomal protein L6): (delayed) rpl6<hi3655bTg/hi3655bTg>; jh1Tg; jh2Tg ZDB-PUB-130702-2; (delayed) rpl6<hi3655bTg/+>; jh1Tg; jh2Tg ZDB-PUB-130702-2
- bmp2a (bone morphogenetic protein 2a): (decreased process quality) WT + MO3-bmp2a ZDB-PUB-120430-10
- wnt5b (wingless-type MMTV integration site family, member 5b): (disrupted) WT + MO2-wnt5b ZDB-PUB-051101-8
- dnmt1 (DNA methyltransferase 1): (process quality) dnmt1<rj794/rj794> (TU) ZDB-PUB-150418-1
- rpl23a (ribosomal protein L23a): (delayed) rpl23a<hi2582Tg/+>; jh1Tg; jh2Tg ZDB-PUB-130702-2
- nav3 (neuron navigator 3): (disrupted) s870Tg + MO1-nav3 ZDB-PUB-110511-16
- foxa2 (forkhead box A2): (disrupted) WT + MO1-foxa2 ZDB-PUB-080414-12; (disrupted) gz2Tg; gz4Tg; m1018Tg + MO1-foxa2 ZDB-PUB-080414-12
- fgf10a (fibroblast growth factor 10a): (decreased process quality) fgf10a<tbvbo/tbvbo> ZDB-PUB-120430-10
- fzd2 (frizzled class receptor 2): (disrupted) WT + MO2-fzd2 + MO3-fzd2 ZDB-PUB-051101-8

Further genes annotated to more specific terms (88):
adamts9, atr, bbs1, camk1da, camk2a, camk2b2, camk2g1, cfap298, cftr, cirop, cse1l, dachb, dcdc2b, dhps, dld, dnaaf4, dnmt3bb.1, dre-mir-462, ezh2, fgf4, fgfr2, gckr, glis2b, gmnn, grk5l,
hdac1, hhex, ikzf5, ins, invs, jazf1b, kics2, klhl42, lama1, lamb1a, lnx2a, mcamb, met, mnx1, mpc1, mphosph10, myo1d, myt1b, neurod1, nkx2.2a, notch2, nphp3, nphp4, nr5a1a, nudcd2,
nup54, nup62l, orc1, orc4, orc6, pax4, pax6b, pdx1, pepd, pes1, ppdpfa, ptf1a, rab23, rargb, rfx6, rgs4, rock2b, rpl3, ruvbl2, sbds, septin15, septin6, setdb2, sox17, sox4b,
sox9b, spaw, srm, suv39h1a, tdgf1, tm4sf4, trib3, tspan4a, tspan6, utp25, utp3, zfand3, zgc:153115

Identifier: GO:0031016
Parent terms: is a animal organ development
Child terms with annotated genes: exocrine pancreas development (27); endocrine pancreas development (33); determination of pancreatic left/right asymmetry (44); pancreas morphogenesis (5)
